Factor: ESR1 (estrogen receptor 1) (part 10 of 19)
Species: Homo sapiens
Database: GTRD 20.06
Method: at least one ChIP-seq meta-cluster of the factor in the promoter, -1000 to +100 bp from the transcription start site

Bound genes, continued:
AC034102.3 STARD13 MIR6165 AQP5-AS1 RPL7P16 ENSG00000270280 SLC39A13 ARHGEF19 ENSG00000253858 LINC01098 LOC391092 TRAV1-2 YPEL4 RNU6-1279P DST RNU6-544P ENSG00000239203 ENSG00000146147 ENSG00000258273 DOHH LHCGR ENSG00000269786 ENSG00000180015 PADI1 RBL2
IL21-AS1 RNU6-1138P AC018558.3 HRH3 RNU6-371P RBBP9 MIR4535 AC009511.2 ENSG00000213872 CXXC5-AS1 HM13 NIT2 AC010503.2 TK2 SOD2 STAU1 CLEC4C HDAC1P2 NBN ENSG00000234397 TAFA4 ENSG00000273812 ARL5A ZNF101 HNF4A-AS1
SRSF1 H2BC20P GALNT2 ENSG00000273961 ENSG00000224426 LINC00662 VAPA TMCO1 IDE ENSG00000225531 AC024084.1 GTF2IP5 RNU7-54P DDX18P2 P3R3URF-PIK3R3 ENSG00000258655 ENSG00000273015 KCTD11 AC023115.1 SLC22A15 SEMA4B PCDHGA9 LOC105371824 AC002456.1 UGT2A2
ENSG00000254722 ENSG00000251689 NDUFB7 ENSG00000241673 LINC00396 ZHX2 ENSG00000282501 NACA SUMO1 ENSG00000267032 HISLA OR5D16 AL139287.1 LOC100506235 TECTA CTSL NDRG1 ENSG00000237590 ENSG00000275906 ETV5-AS1 PCDHA7 C20orf203 RAB3D PARK7P1 ENSG00000178458
LOC124900455 CNMD DDN ATP8A2 ASAH2 EBNA1BP2 ENSG00000219088 LOC105371240 HNRNPA1P23 AP001107.6 SHFL KRT8P20 SPAG7 AC012254.3 PIEZO1 EFNA4 TUBA4A LINC02685 AC090952.2 RASSF8 ZNF670 EFHC1 S100A2 LACRT AC087362.2
MINDY4 BCL2 ENSG00000219553 LOC105374171 TUBB2BP1 CASP3 ENSG00000264058 ENSG00000266537 RNA5SP202 ENSG00000279476 R3HCC1 ENSG00000262271 DDX59-AS1 F10 RN7SL756P LOXL3 CHD9 RPL26P6 MYADML ANGPTL1 IKBIP ENSG00000230849 Z93930.3 RAB30 ENSG00000215840
ENSG00000251550 ZNF529-AS1 HP1BP3 AL157371.1 AC084882.1 CD209 AC007493.2 ENSG00000235911 KRT16P5 ENSG00000273515 DOCK8 ENSG00000225760 AP001011.1 WNT10B PKMP3 LOC105370947 IBSP YWHAE FGF6 MUC7 MIR6803 ZNF324B NECAB3 AL358779.1 RNU6-884P
LZTS1 ENSG00000227671 GOLGA2P5 RPL10P6 ENSG00000233613 ARX MACO1 ENSG00000232265 CLEC9A AC035139.1 ENSG00000274409 TNFAIP2 MEMO1P4 AC026202.3 AL807752.5 ENSG00000279497 TUSC2 ANKRD37 ENSG00000277447 ENSG00000213028 MIR1276 EDNRA LOC100420944 ZBTB24 IER5L
MRPL44 AF213884.3 MBOAT7 KRTAP21-4P FAM228A MIR3139 AL360267.1 ENSG00000228293 RPL23AP5 AL136985.2 AC007100.1 TGFB3 ABRAXAS2 AC005005.4 ARHGAP19 SLC26A5-AS1 DLGAP4-AS1 ENSG00000243635 OR5BN1P ACTR6 CLSTN2 IFT74-AS1 LINC02828 LOC105374796 ENSG00000272162
ZACN OXR1 LINC03021 ENSG00000254441 ENSG00000279382 AC090651.1 RTL9 IFT38 MARCHF3 AC244502.3 ALPG ENSG00000273345 CLEC7A MIR6877 RNF25 C11orf98P3 AP001453.1 SRCIN1 FRMPD3 CYP4X1 ENSG00000282358 ENSG00000228225 PGC AC100830.2 H3Y2
NLRP10 IGHVII-65-1 STAT3 INHBE ENSG00000234494 RPL23AP94 AC020913.1 LINC00587 AC011379.1 AC012485.1 RN7SL221P ENSG00000266997 ENSG00000223746 CYP4F36P ENSG00000223519 GLB1L3 ENSG00000280262 AL356299.2 SFTPA2 GDPD4 AC091167.5 ENSG00000257070 LNCMB2 PYURF ENSG00000239112
AL391097.1 KNL1 LINC02312 ENSG00000230562 LINC01694 AC097478.2 SLC6A7 ENSG00000183929 ENSG00000262402 SSBP3P5 MTND2P22 AC102941.1 CREB3L2-AS1 TANC2 ENSG00000233292 SNORD116-21 AP005264.4 ENSG00000255267 ENSG00000185834 AL021026.1 LOC124900322 ENSG00000267168 ENSG00000282222 TRAV31 ENSG00000182000
SRR MSLN RPS6P8 MT4 TRBV2 RPS13P6 ENSG00000280302 PTPRS ENSG00000248668 ENSG00000261611 ENSG00000264736 KCNE4 ENSG00000266988 IYD ENSG00000229497 ENSG00000279147 PCNX4 LOC124903398 SLU7 AIMP1 SLC39A1 CDC45 MMS22L DONSONP1 RBM14-RBM4
ZNF256 ENSG00000269981 SESTD1 ENSG00000280734 THG1L EFNA1 ENSG00000259799 AP001330.4 MAPKAP1 MAGEL2 ENSG00000214534 CALY FBXL14 PLSCR5-AS1 RNU4-32P LNCEGFL7OS SCAT2 ADAM22 ENTPD4 DCAF12 AL096828.2 ENSG00000251151 BCL2L13 SCARNA11 LYRM4-AS1
HOXB-AS4 RNU6-977P ENSG00000229401 AC073283.1 PALD1 LOC124900192 ENSG00000175730 RN7SL693P CDKN2B-AS1 AOPEP CYP17A1 ENSG00000279264 SNORA3B SIRAL2 M6PR ADH5P3 LINC02328 LINC02981 ENSG00000279792 PRKCI RN7SL242P AC124312.4 ENSG00000176970 MAGI3 ZFYVE21
ENSG00000213667 NPFFR1 AC073367.1 AC125603.1 ENSG00000232699 AC087742.1 AC025437.1 LOC124901505 RPL7AP22 AC098859.2 OOEP-AS1 RNU6-433P ECD ENSG00000248821 RNA5SP340 AC012368.1 GPC5 ZNF25-DT ANKRD20A11P TMEM135 ENSG00000257897 ENSG00000229162 ENSG00000269588 LHFPL6 ENSG00000214009
KPNA7 LOC102724594 RNU1-77P RNA5SP149 ALDH4A1 MT3 LINC00668 ENSG00000258090 PEA15-AS1 DLEU7-AS1 CSTL1 PDZK1IP1 AL022323.3 TLE1 ENSG00000232412 GUCD1 ENSG00000225918 SNF8 CDC42EP4 ENSG00000279953 ZDHHC20P1 PRAF2 ARHGAP33 CNBD1 ENSG00000271105
LINC01559 LOC124900267 ENSG00000233531 TRAJ25 ZBTB21 RNU6-1291P IL40 MYL3 RN7SL430P MYCL-AS1 AC009108.3 ENSG00000254719 SLC10A7 CSMD3 ENSG00000279475 PMAIP1 NFIC ZNF426-DT THEM4 NLGN1 LOC105370791 USP49 RNASE11-AS1 OR51Q1 ENSG00000233659
AC008403.3 AL136131.2 LSM8 ENSG00000226952 MRPL24 ENSG00000220848 MUC19 LINC00528 ENSG00000273269 SIGLEC6 ENSG00000256737 MRPS2 LMNB2 CENPH AL163973.3 RNU6-808P LYNX1 ENSG00000224887 ENSG00000235469 ENSG00000223723 AC008753.2 ENSG00000254678 LINC01905 RNU6-1167P HAPLN4
TDP2 FRG1JP ENSG00000274721 AP001412.1 LEPROT ENSG00000266202 TCTN2 POLR2J3-UPK3BL2 ADGRB3 PAXBP1 TAFA1 RPL32P18 MAN2B2 IGSF6 SH3BP5 RNU6-1297P RNU2-71P AC009145.2 BX890604.1 POLR3K LINC02880 LTB4R LMNTD2-AS1 ENSG00000267180 MRLN
RNU6-1046P RNF19A LINC02408 BCL7C CD81-AS1 LOC124901221 ENSG00000259393 RNU6-1174P RNF149 RPL31P36 ENSG00000217718 ENSG00000279471 ENSG00000253355 NPY5R ENSG00000233117 HERPUD2 LINC02219 ENSG00000279584 TRIM16L SOS2 CHCHD5 C9orf72 ITGA2 ENSG00000279599 ENSG00000266959
NIFK-AS1 ENSG00000271047 TPMT ENSG00000259826 ENSG00000224237 ENSG00000272853 ELP4 ENSG00000231793 PRRC2B AC128685.1 OBSCN ENSG00000231741 B3GNT8 UBE2Q2P2 RAE1 ENSG00000260572 ENSG00000214380 RN7SKP56 RNU6ATAC38P RN7SL397P LETM1 ENSG00000273658 ENSG00000231700 AC233701.1 EEF1A1P46
ENSG00000273167 AC093864.1 ENSG00000233229 MIR4326 PLEKHM2 RHEX CEACAM6 MIR520E RN7SL149P AC006487.2 ENSG00000253772 SH3BP4 ENSG00000249129 AP000864.1 RBMXL2 ENOX2 MIR1343 PGBD5 ENSG00000230477 ENSG00000223599 ENSG00000270335 LINC02906 RPL32P24 ENSG00000261232 LOC100500719
ENSG00000270411 G6PC1 ENSG00000225238 ZFP3-DT ILKAP ENSG00000228327 POLK LOC105375753 TIMELESS SACS-AS1 ENSG00000229931 AC072039.2 OR6L1P RNU6-317P RNF157-AS1 AC079760.1 RPL21P116 LRRN1 AP005062.1 NDUFA9 ST6GALNAC3 ARL17B TRAJ18 HERC4 AC013726.1
ENSG00000223714 RPL11P4 ZNF280D KCNN1 RNU6-604P TNPO1 ENSG00000248459 AL589765.7 ENSG00000226121 ENSG00000237206 DDX11-AS1 AP000769.2 MIR4297 ENSG00000254644 COL24A1 ARK2C REG1A LOC390282 RNU6-935P LNCBRM ENSG00000227176 AC023632.6 ENSG00000254273 LOC124903587 LOC105369167
ANAPC7 ENSG00000229390 RNU6-224P STMP1 ENSG00000230294 MCM3AP-AS1 RPL35 BRMS1 LY86 ENSG00000255354 SLC38A4 CYMP-AS1 C2-AS1 AC025300.1 ENSG00000249798 EEF1A1P39 CCDC102A ENSG00000227742 SLC44A3 ENSG00000270902 ENSG00000213478 LILRB1 SV2C MIR4299 ENSG00000253340
AC010319.5 TMEM51-AS2 RCCD1 RN7SL395P CEACAM20 EML4-AS1 AC008735.2 TOMM7 ME1 ENSG00000272546 RPL17P34 ENSG00000214110 SEC14L1 RPL21P92 ENSG00000240416 ENSG00000281071 RN7SL740P MIR22HG ZBTB45 ENSG00000236942 GDPD3 RN7SKP192 HYOU1-AS1 AC015819.2 KHK
RPS2P7 ENSG00000272374 SCAMP2 SLC25A37 ENSG00000225530 AL157400.4 ENSG00000219298 UTF1 MYOM1 LOC105371899 KRTAP3-4P TVP23A ENSG00000248725 RNU6-1007P ENSG00000240097 ENSG00000188460 ACTA2 EPN1 CFAP44-AS1 CLEC1B PCIF1 IL6RP1 FAM229B TBC1D24 LINC02487
SFRP2 AC009407.1 RNU6-983P ENSG00000271681 SUGP2 ENSG00000237158 AC093821.1 ENSG00000230165 AC010761.5 RPL13AP11 ENSG00000278736 AL121845.4 NXPH4 ENSG00000251106 ENSG00000242353 RNU6-647P LOC389602 ABRAXAS1 ENSG00000215368 LOC100419366 TRBV8-1 HNRNPA3P8 OR5J1P LDLRAD4 AC134312.4
APH1A ENSG00000255830 ENSG00000228750 NADK TSPYL2 GLIS2 TMEM220 ENSG00000279956 ENSG00000174678 AC007314.1 IQSEC2 TFEC ENSG00000231461 TMEM132A MED4 STAT5A AC010261.1 ENSG00000203497 ISLR ENSG00000232480 SP4 NINJ2 TDRP ENSG00000259079 RNA5SP19
ACTRT2 SNORD32A MIR708 AC244197.2 AC087623.3 LINC02391 ENSG00000256350 USO1 MIR549A RNA5SP114 ENSG00000269646 LINC01361 LINC02227 C19orf85 ZNF146 ENSG00000251483 SF3A2 LINC01044 LINC01788 MTND3P23 ARHGEF4 KCNMB1 SLC26A2 AL121790.1 COX11
EVX1 TRAJ29 DSP RNF13 SLC35G4 ENSG00000237612 OR6B1 DUSP1 ENSG00000248884 RPS27P5 AC090109.1 AC244452.3 UBA6-DT LOC124906347 TMEM236 PGBD4 AC126407.1 AL590666.1 ENSG00000225167 SNAPC5P1 AC092958.2 AC009133.4 SPATA31F3 MIR1296 RPL27AP6
ENSG00000241754 NCKIPSD RNU7-30P RN7SKP81 CTBP2 ENSG00000280378 CALM3 DDX24 AC015726.1 UBE2M TRMT112 ENSG00000253720 ENSG00000218213 ENSG00000233830 ENSG00000249786 ENSG00000260012 LINC00689 RN7SL79P FMO6P ENSG00000260235 AL049648.1 AL132656.3 CASC2 AP001442.1 LINC02106
CSRNP3 AKAP10 AC100793.2 ENSG00000255054 BLOC1S1 SLC24A2 AC012213.2 LINC03008 ZNF43 AC009041.4 LINC00374 LINC03014 RPL23AP49 CMC1 ATG2B UPK1A AC025430.1 NREPP1 LINC01205 ENSG00000269678 ENSG00000253546 MIR219B TEX26-AS2 ENSG00000278408 RPSAP21
DPYSL2 ENSG00000234761 IREB2 RELA ETV3 MIR135B ENSG00000267336 ZNF572 MIR576 TNIP3 SPATA3-AS1 LINC01558 AC062037.2 RSRC2 ENSG00000276763 CLINT1 ERI3 RNU6-1206P PICALM CXCL3 RNA5SP121 DLL3 RASSF2 LINC02569 AC022762.2
ENSG00000280288 LOC100420214 SMIM10L1 ENSG00000205976 KLHDC4 LTA AL355102.1 LDLRAD1 ENSG00000254767 TTC33 LAMC3 MAMDC4 SCLT1 CLMB NME2P2 ENSG00000165121 EPHA4 KRTAP13-1 LINC00351 TRPM4 PPBP FLAD1 AKTIP ENSG00000261647 LINC-ROR
ENSG00000256378 KCNJ6 ENSG00000279840 ENSG00000196301 CSTF1 ENSG00000230112 ZNF770 MSX2 ENSG00000215734 ENSG00000166748 TMEM184A LINC02709 ENSG00000169075 SLC35A2 CRACR2B KRT8P3 AL360268.1 ENSG00000249372 ZNF350 EVC RNU6-189P ENSG00000223910 PDPR GOSR1 AC090517.2
ACADVL ENSG00000232727 MIR6774 ANKRD40CL GOLGA2 AC104389.5 ENSG00000233588 ENSG00000282218 ENSG00000250039 ENSG00000186448 AC254633.1 ENSG00000278995 RPL41 ENSG00000267409 ENSG00000280182 TEKT3 FIZ1 CIDEC ENSG00000270248 ENSG00000215367 RPL34P28 TTC7A TSPAN31 CCDC71L CATSPER1
ENSG00000275386 SNORD101 SCN4B AC098868.1 PRKCQ ETF1 ZWINT AC004494.1 FGF14-IT1 ENSG00000255465 PTPRG-AS1 MIR6514 ENSG00000263199 ODF4 AKAP3 TTC3-AS1 COL27A1 NSG2 NUDT8 ENSG00000279403 SURF6 ZWILCH UBE2V1P5 ENSG00000217159 LOC100419447
GPN1 TRAJ45 NPR1 CAP2P1 BLNK HHIPL2 CCDC183-AS1 ENSG00000236969 CDK5 ELK1P1 FRG2C ENSG00000279104 GAR1 ZSWIM8 AC011472.3 FAM86EP ATP6V1C1 ZCCHC9 DNAJA3 ENSG00000283270 KCNG3 ASB2 ADA MIR132 PNPLA3
LCDR ZNF232-AS1 AL033381.1 ATAD1 OSCAR ZNF350-AS1 ENSG00000253383 CTAGE12P SNORD36A SNORD71 FSIP1 ENSG00000254065 JTB-DT ENSG00000228274 RPS6KA1 ENSG00000204194 KRT37 RN7SL382P IGHD3-9 APOC1 STRAP ENSG00000279836 ENSG00000239238 COX7A1 ENSG00000204685
RNU6-103P ANO7 AL592430.1 ENSG00000234782 AP001178.3 DCAF4 MIR4698 USP31 AC096586.1 ADM5 MYOZ1 BICD1P1 BARHL2 ZNF737 C8orf34-AS1 ENSG00000270354 ENSG00000279879 CDKN2C RN7SL790P KCTD6 GZMH MTND4LP26 KBTBD11-AS1 AC000123.1 AC020914.1
AHNAK2 AC011287.2 ENSG00000218261 AC078852.2 TMED8 ENSG00000261582 ENSG00000243609 ENSA MACROH2A1 NTS PI16 ENSG00000275785 TFAP2B NKAIN2 VPS52 PHB1 LINC01117 AP001136.1 LSS HCFC1-AS1 CFAP36 IL22 AC011410.1 KF456478.1 MIR8071-1
ENSG00000267278 MIR1202 MIR665 LOC105376314 AC018607.1 ABHD5 FAM167A ENSG00000227893 LINC01549 EIF3E RNU6-251P AC116609.2 RN7SL792P ENSG00000255725 LINC01886 SAMD11P1 OR52M1 ENSG00000258624 AC019131.2 GANAB RFTN1 PGAM2 MIR4770 TMCC3 ENSG00000229590
MIR3910-1 SARNP ENSG00000236591 LINC02949 AC021491.3 AC011747.2 ENSG00000226338 AC006116.6 KIAA0586 AC092828.1 ENSG00000277782 SLC35A4 DLX5 TRIM71 AL022310.1 SLC12A2-DT CDH17 AC124067.4 DAPL1 LINC00896 SSBP1 ARCN1 KHDC3L ESPN LOC107986208
RNU6-927P ENSG00000187812 GOSR2 ENSG00000275787 RNU5F-3P AL158163.1 MYT1L LOC124900236 PTGER4 PNLIP LINC01928 AP000553.2 MIR5591 RPL23AP66 NUDT2 MIR4306 ENSG00000281880 CNOT8 MYOM3 RPL7AP16 LRRC42 KRT41P ENSG00000235036 ZCCHC10P1 ENSG00000270249
MLF1 LINC02954 PLBD1 ENSG00000228504 RN7SL45P LOC100420803 ENSG00000280265 TFB2MP1 NEUID LOC100419700 MKX LINC02149 PCAT7 ENSG00000229468 ZGLP1 TMEM127 AC112187.3 TAF9 STARD7 AC002398.2 ENSG00000213731 LINC02991 ENSG00000281571 OR6N2 ENSG00000204072
LINC02289 RSL24D1 RNU6ATAC18P ENSG00000213433 FAM240B ACR AC093388.1 AL031429.2 BNIP3P39 CEP70 RNU1-88P KRTCAP2 AP001505.1 ZNF786 RPL7P25 NEUROD4 TBX10 OR4D7P RPS3AP22 PPME1 AL391262.1 LEF1 ENSG00000213620 PKP4-AS1 ENSG00000234393
LINC00658 AC084346.1 ACTL9 RPS15AP28 ENSG00000219302 RN7SL294P CAMK2G LINC01761 DHRS13 ENSG00000270228 CEND1 ENSG00000256502 PPP2R5CP RHEB LRRC10 AC022182.2 CDH23-AS1 RHBDD3 MIR4439 IFNWP19 DPH6-DT RN7SL624P IRGM RNU6-31P ALKBH3-AS1
SNORD25 ENSG00000259201 HMGB1P5 LINC01460 INO80D CST6 ENSG00000214748 ENSG00000231084 ENSG00000236354 MGMT SMCP NCBP2 AC018767.2 RNA5SP140 ENSG00000250068 ENSG00000223539 ENSG00000276958 BPIFB5P RN7SL546P CACNG4 PDGFC ENSG00000224039 DOLK TXN ENSG00000239445
CHAT LOC100128674 ENSG00000272734 VPS29 OR10C1 LOC729707 ABHD17C ENSG00000224566 GABRA4 ENSG00000214433 NOS1AP SNHG11 LINC00601 LARP1B ENSG00000242736 COL4A1 LY6G6D CCNO-DT ENSG00000230021 ARMC2 FOXN2 PSMG4 SARDH ENSG00000270098 LINC01944
AC092941.2 RPS4XP19 ADAM1B CXXC4 ENSG00000235286 BCL11B INSM2 ENSG00000260233 CPSF4L PDC-AS1 ENSG00000281112 ENSG00000253954 ENSG00000233908 AP4M1 ENSG00000236698 TMEM200A LOC100422549 AC025162.2 RNU1-129P RNA5SP347 LINC01922 Z69720.1 ETFDH EDEM3 AL391261.2
HOXA10 CHMP4C ENSG00000267980 AC109492.1 PPP1R11P2 TMOD4 SCG5 ENSG00000279549 ENSG00000230521 AC009292.2 PDE6D IPPK ZMIZ2 ADGRA3P1 SLC15A5 TMIGD2 MIR1288 LOC124900400 ENSG00000274594 HIGD1AP13 IGFBP6 ATP6AP2 IRAK4 ENSG00000274647 AC144833.1
TMEM60 AC097451.1 RNU6-60P RNA5S12 CCDC9 AMPD2 AL928921.1 TDH AC025183.3 SNORD114-27 TMIGD1 AL592211.1 LOC107986822 LOC124902062 ENSG00000279781 ENSG00000279711 AL137141.1 ENSG00000217566 TRIM43CP MIR1200 AC095032.2 ABALON AL354950.1 ZNF641 ENSG00000226819
CEP68 TRBD1 RNU6-488P MDH2 AL008733.1 AP000240.1 NHEJ1 CNOT3 ENSG00000249950 ENSG00000218749 AC007907.1 ENSG00000280215 GPR75 BMP8B NDP ENSG00000271109 KLF17 RPS21P1 SMIM19 RPL36P7 ENSG00000214223 CYP39A1 ZNF169 CNTNAP1 TMEM177
HIF1A ZC2HC1C RAD54B ENSG00000226938 AC009318.3 AC097518.1 CDRT4 RNU7-47P AC011676.4 ENSG00000232909 RN7SL290P TINAGL1 SIRT5 ENSG00000223704 WWC2-AS2 RN7SL392P ENSG00000230056 AC003035.2 FTLP9 RPL35P3 RNU6-668P AC005944.1 CCND1 RNU6-176P FAM135A
PCDHGB4 ENSG00000226564 ENSG00000255463 GS1-279B7.1 CCDC7 RN7SKP277 INHBB AC253536.3 BDNF SPATA8-AS1 ENSG00000279337 ENSG00000262903 AC013448.1 H2BC4 CENPS PDGFRA GARIN1A ENSG00000248750 ENSG00000231079 CFAP418 SLC25A1P5 AC009806.1 TMUB2 LINC01736 ENSG00000213172
RNU6-675P LOC124903615 AL109935.1 AL109923.1 ZNF497 DLD ENSG00000267432 LINC00208 SLC25A2 SNORA33 AP003692.1 TRARG1 LOC644335 ENSG00000236703 RPL5P33 VTRNA2-1 AC092718.4 AL357568.2 ENSG00000283393 ENSG00000279962 ENSG00000225413 AKR1C1 SEMA4D DUX4L35 ALKBH3
ZEB2-AS1 ENSG00000249755 ENSG00000225293 RPS27P1 ENSG00000274322 RPS10P2 C4BPAP2 SNORD114-19 ENSG00000181977 H2BW1 MIR6855 SPATA6L EGR2 ENSG00000279884 TMC2 ENSG00000250910 ST8SIA2 PPP1CA ENSG00000233979 PPP4R4 MTND4P6 DCTN1 RNU6-430P LOC124900518 ENSG00000215105
THNSL1 CKAP2L AC087190.3 ENSG00000213128 DMRTA1 RNA5SP246 AC009095.1 GTF2IRD2 MIR3662 LINC02532 CLNS1A YBX2 MXI1 ENSG00000264315 RBM12 MIR375 DNAAF11 RNF222 ENSG00000248925 NRXN1 ENSG00000270447 LOC100127917 ENSG00000276428 ENSG00000230037 MIR146B
PIGZ HTT ENSG00000270754 RNU6-425P ENSG00000231643 LINC01441 AC243547.2 RPL10P13 AC092718.5 EVA1CP5 WFDC10A FAAP100 ENSG00000231584 ACYP1 AC104640.1 WNT2 WTAP ENSG00000280333 MLEC ENSG00000257444 GAPDHP62 PCDHGB7 ENSG00000261831 AIG1P1 RNU1-30P
AC097382.1 RABEPK ENSG00000236539 ENSG00000279347 ENSG00000260584 ENSG00000263873 ENSG00000186047 ENSG00000228265 OLFM1 AC009269.5 FKBP15 PITPNM1 ENSG00000251284 RPL17P3 KCTD2 ENSG00000253102 SMG1P3 PPFIA2-AS2 IGLL1 ENSG00000253181 GLE1 AC127024.3 SNORD127 ENSG00000275693 ENSG00000253330
MIR4797 TOE1 ENSG00000223508 AP001628.2 NDUFA8P1 OR10J2P GNAT3 ACAD11 ENSG00000255522 LINC02372 LOC100128993 MIR618 AC010551.1 MIR361 ENSG00000225813 SLC6A12-AS1 ENSG00000233203 SLC16A5 ZNF552 ENSG00000223688 HDHD3 ENOPH1 ENSG00000230500 CHRDL2 ENSG00000236165
SNORD84 ENSG00000216811 TWSG1 AC104819.3 AL645924.1 CAND1 TRA2B MTDHP5 ENSG00000242198 MIR3151 MIR4300 MIR6828 ZNF283 AC007861.2 RPS8P1 ENSG00000226427 PUDP ENSG00000270799 AC025566.1 ENSG00000236430 LOC124900383 RN7SKP253 SNORA70B NT5C LINC01396
DEPDC1B AL360295.1 ENSG00000271455 RPL13P4 CSNK1G3 SLC35G2 EEF1B2P2 CTNNBIP1 FRG1HP TNKS2-DT ENSG00000276362 RN7SL868P KRT10 LOC124906189 C22orf15 ENSG00000232903 RECQL4 CALHM6 LASP1NB ENSG00000178503 ENSG00000236646 RDH10 ENSG00000279874 ENSG00000250482 KRTAP17-1
PATZ1 PRPH HPS5 CHD7 ATRN FAM50A ENSG00000249955 PRH2 ENSG00000258665 AC090680.1 LOC100420084 RNU4-69P LOC100421126 ENSG00000272476 MIR372 DUX4L18 FAM193A SAMD14 AC104123.1 SPACA7BP RUFY2 ENSG00000258202 ACTG2 ENSG00000243568 ENSG00000280904
PTPN14 TMEM186 ENSG00000259121 ZNF260 ENSG00000237347 EFCAB8 IGHVII-28-1 BORCS6 AC108868.1 NUCB1 FRMD1 MARF1 MMP12 CENATAC AC004449.1 ENSG00000270739 PLSCR2 AF099810.1 ASGR1 MT-TR TMF1 AC140481.2 AP006623.1 ENSG00000235546 TMCO4
MORC2 ENSG00000227088 PWWP3A ENSG00000228112 ZNF774 CIC MIR3156-1 AL451007.2 TMEM30CP RN7SL828P CDHR3 NME1P1 MINAR2 LRATD2 ENSG00000237380 POGK HMOX1 RPL13AP STRN4 MIR1915HG USP37 ENSG00000204529 JKAMP VPS13C AC104071.1
IFNA11P ENSG00000275320 ENSG00000224476 ATP6V0C ENSG00000274481 CCDC170 ENSG00000249012 MIR6088 KRTAP22-2 DPP6 NPTX2 ENSG00000257074 LOC729532 ENSG00000232908 RNU6ATAC2P PIK3CG SEC23A-AS1 ENSG00000279013 MIR4259 ENSG00000269032 ENSG00000229104 ZAR1 GNAI3 EPHX1 ENSG00000249301
MTCYBP24 MIR588 AC024619.2 RN7SKP178 TAF1 ITPR1 MARK2P13 HMGN1P5 BNIP3P9 HSP90B3P WDR83OS AC106791.2 SALL2 POLR2F SMYD2 ENSG00000250322 MIR4655 RNU6-561P AC079336.3 AC022001.3 IGLV7-43 ENSG00000259953 ENSG00000254564 TFCP2 ENSG00000213126
CFAP299 AC008669.1 ENSG00000267750 DPM3 GSTA4 ENSG00000229858 MRPL57P3 RPS8P5 FAT3 RNU7-19P RN7SKP130 ENSG00000267561 ALOX5AP RNU6-415P RNU6-329P GLUL PGM5 SYN2 PEG10 RN7SKP298 CFHR4 ZNF528 PDE4DIPP6 GTF2H2C AC011891.2
FMO3 LOC105375638 AL355472.2 GSTA6P AC026469.1 ENSG00000232791 RN7SL82P ERP29 MAP10 AVIL RPL4 KCTD13 AL354950.2 PANX2 AC027307.1 GPR158-AS1 ENSG00000279237 AL121944.1 AL357874.2 PLCD3 ARF3 FARP2 RPL21P18 DIS3 AC011773.2
LOC400036 ANAPC1 TXNDC9 ENSG00000227573 ENSG00000280125 LCOR ENSG00000188801 IL13RA2 FHIP2A AC011373.1 AL731563.2 ENSG00000249271 LOC105374647 TRIM64B ENSG00000273693 AC009630.2 ARID3B ENSG00000259142 TOB1-AS1 ENSG00000223813 MIR4522 ENSG00000232482 ENSG00000226535 TRDV1 ENSG00000213104
SNORD13P3 FAM114A2 ENSG00000235930 TVP23CP1 ENSG00000218073 ENSG00000277143 TIMM13 WWTR1-AS1 GPSM2 UBE2R2-AS1 HNRNPA3P9 GTPBP2 RNF14P2 ATP7BP1 RNU6-179P THAP5 ENSG00000260774 AP000350.7 HOXB-AS1 AC016737.2 BTC CPNE9 PAQR9-AS1 ENSG00000258948 ENSG00000258288
CNTD1 ZNF473-AS1 TMEM62 SPINT2 ZBTB24-DT RN7SL43P MT-TK MAPK12 AC012615.5 NSMCE2 ENSG00000272693 MT1IP LOC101928093 PHF7 MIR3910-2 RNU6-307P ENSG00000218313 ENSG00000232027 MROH1 CCNG2 F2RL2 ENSG00000283554 TSPAN19 BANP ENSG00000280419
AC114316.1 RNU7-113P ENSG00000249319 AC022679.2 LINC01499 AC009955.4 IFNA5 TIAM1 CCDC12 ENSG00000279775 IGHV3-57 PIWIL4-AS1 WWOX ENSG00000266036 IPO5 RPL35AP37 AP3D1 C9orf47 RNF144B ENSG00000282732 TRBJ1-1 ENSG00000279434 SMIM28 AL138749.1 ALDH3A2
LINC02671 IGHV7-4-1 ENSG00000183148 AC069234.3 RPS15AP19 ENSG00000253234 STARD8 ZP3 MTSS1 CERK ENSG00000276609 AC010768.2 NT5DC1 ENSG00000279812 ENSG00000275971 BCAS2 ENSG00000224465 ENSG00000237682 U2SURPP1 UBE2K LINC01455 TNFRSF4 RPS4XP21 ZFY OGFRL1
ZNF500 YWHAH DYNC2H1 ENSG00000271137 AC006946.2 FARP1 VWF AC073176.1 AC013553.4 IGHV3-63 PUS3 ENSG00000233727 ARHGAP25 ENSG00000271536 AL118558.3 PTPRM PADI3 AC116456.1 PRSS46P ENSG00000279138 CENPE RFX6 AC010280.3 ENSG00000254014 ENSG00000274769
LOC105371022 RAET1K RPL34P6 ENSG00000234570 ENSG00000226973 RNU6-431P NDUFB5P2 RARS1 SYNJ2BP-COX16 ENSG00000277831 LOC124902076 FAM90A1 DEPDC1-AS1 LINC00671 POLE3 MTFR1L ENSG00000226213 PRICKLE3 ZNF700 AC005013.1 PFN4 AC100827.4 AC078962.3 ENSG00000258825 GATAD2A
AC016877.3 OSBPL11 ZNF813 AP000808.1 LDHBP1 ENSG00000239569 AC018767.1 C1DP5 HNRNPH3 MIR124-2HG CARD8 OR2AQ1P PDE9A-AS1 ENSG00000280603 COX16P1 LOXHD1 MIR320A ENSG00000232944 ACVR1C LOC105370645 COQ3 ENSG00000263709 PSMA5P1 LOC124900238 CATSPER4
AC022706.1 ENSG00000273724 IGHD1-20 CHRNA9 AC006213.2 RN7SL225P RPL21P84 AKR1B1 TPT1 VRK3 ENSG00000251184 PHOSPHO1 CD27-AS1 ENSG00000267261 COX8CP1 ENSG00000257237 ADAMTS18 SPPL2A ENSG00000279590 ENSG00000279444 ENSG00000249934 ZNF524 INSRR MAP3K14 AL589923.1
ENSG00000280188 ENSG00000249311 ENSG00000283214 RPS23P2 LINC01829 PRPF31 AC104794.3 LOC124900471 AC123023.1 DGCR5-1 LOC124900219 SIM2 AC087752.4 AC010976.1 TMEM140 ENSG00000270670 ENSG00000237301 ARIH1 VPS41 TMPRSS11D ENSG00000236869 MIR4251 ENSG00000271959 AC015726.2 PIGN
ENSG00000270839 AP005131.1 ENSG00000279939 GAS1RR MIR8055 NECAP1 FBXO17 PEX7 AC002550.1 CELA3A LINC02843 LOC642474 ENSG00000235102 MTND2P33 SNORD115-10 AC097478.1 EEF1AKMT2 ANKRD61 LOC283299 ENSG00000267587 EDN2 ENSG00000257800 AMN1 LOC105374655 TFRC
LOC124900346 MSRB2 RPS18P14 PSG9 TAC1 ENSG00000215349 AL132796.2 AL355607.1 KCNH8 PARLP1 CWC27 MIR550A3 CDSN STOX1 OR4Q3 KCNV2 NAXEP1 SGPP1 ENSG00000223751 MIR625 MCL1 MIR127 ENSG00000230400 AL645608.7 TMEM232
ENSG00000282995 ENSG00000228261 ENSG00000213770 AC004801.6 HOXD12 ENSG00000234568 ENSG00000214121 ENSG00000226036 CALHM3 LOC100533631 ENSG00000251453 AC087893.2 AP003071.3 ZNF284 ENSG00000240328 MIR1224 ADORA2A AC005606.1 ENSG00000250968 ENSG00000279697 MGAM KIAA0930 CTTN PRICKLE2-DT DDX19B
ENSG00000261448 PISD CLEC4GP1 CTF2P MIR106AHG MIR4457 UBR2 CD276 SLCO5A1 ENSG00000183674 snoZ196 ENSG00000270945 ENSG00000230003 LINC01381 ENSG00000225879 ENSG00000261759 AC138028.6 RNU7-110P FOXF2-DT ENSG00000282975 AC015818.8 OXA1L ENSG00000277129 AC138393.3 COG4
ENSG00000271693 AC008875.1 ENSG00000227425 TMEM256P2 MIR6779 ENSG00000240338 ENSG00000229409 ENSG00000231398 ENSG00000255819 ERMP1 TTC21A MT-ND6 CCDC188 EAPP HBB AL136164.4 ENSG00000265060 ZSWIM6 MTND1P2 ENSG00000261029 TFAP2E TTC39A-AS1 KDM2A SMO AL591848.4
AC092138.2 PNOC ENSG00000226999 AL133299.1 AC113139.1 CLASRP ABLIM2 CAD ENSG00000215452 NIPSNAP3A RPL37P11 RNVU1-17 RPL36P10 NGFR OR10R2 CD52 B4GALT1 AATF MIR766 CDH2 MTCO2P31 L34079.3 ENSG00000258887 LOC124903667 ENSG00000220986
OBSL1 RN7SKP182 AL591178.1 PITX1-AS1 ENSG00000267110 LINC02171 SYT8 MTHFD1L CBLC IGHV1OR21-1 RAB17-DT ENSG00000258704 ENSG00000179277 ENSG00000279663 PRDM10 LINC02932 AL611929.1 AC020594.1 ENSG00000270491 AF121898.1 ENSG00000260092 MIR3137 ENSG00000256640 AC008525.2 SNORD45A
HECW1 ENSG00000270512 MIR8053 ASH2L PPP3R2 AC127496.4 AC027020.2 MCUR1-AS1 RN7SL769P EFCC1 DNASE1 RPL13AP21 RN7SL378P SRRM4 MTF1 UTP3 OR52N2 ENSG00000227262 TMEM178B SNORD115-32 RNY1P1 ENSG00000215319 LAMTOR1 CCER2 ENSG00000261047
AL133260.2 ASGR2 ENSG00000215057 LOC100533848 AC093627.3 RNU1-62P AC019254.2 RN7SL306P ENSG00000253553 H3P15 ATP2B4 ENSG00000196933 ENSG00000249768 MYH13 AC009365.4 IST1 RN7SL552P ENSG00000139323 AC009283.1 ENSG00000253665 NCOR1P3 ENSG00000238246 RNU6-16P MIR6812 RIBC2
VPS54 ZNF660 ENSG00000238081 ENSG00000275307 AC121338.1 ADGB-DT FABP5 LINC01751 ACTL6B LOC100130731 PLAA AL590822.2 TLR5 SNORA4 AC034102.6 MYH16 CHP2 AC008608.2 ENSG00000228275 LOC100420990 AC008154.1 PCGEM1 GUCY2C ENSG00000249249 ENSG00000255075
RNU6-1280P ENSG00000255995 ENSG00000258692 TEX264 ENSG00000267662 TEX101 AP000282.1 LINC02563 ENSG00000230311 MIR3142HG MTATP6P21 MTND4LP11 UNKL RNF103-CHMP3 RNU7-77P RNA5SP402 CYP4Z2P AP003354.2 AC108097.1 PLA2G4E-AS1 RN7SKP234 ENSG00000222974 ENSG00000280335 EIF3A PAFAH1B2
RN7SL757P AC106858.1 SNRPGP18 ENSG00000229115 ENOSF1 SOAT1 SIX1 PPP2R1A IFITM10 RPL27P4 PFKFB2 ENSG00000272384 LGALS8-AS1 PACS2 NOMO3 RPL9P32 LINC03078 LOC105372435 RPS4XP22 LRRC7-AS1 HHLA2 MIR4672 RNU6-1080P LOC101929124 ENSG00000273908
TECPR1 ABCC1 ENSG00000279025 RNU6-999P DCAF10 NPTXR AP001381.1 RPL37P14 YAE1-DT RPL31P23 CMTM2 COX6CP12 ENSG00000225603 ENSG00000225209 LINC00165 LINC02430 DCAF8L2 ILRUN-AS1 MIR1290 FBXO34 ENSG00000228709 ENSG00000239210 ENSG00000232355 AC026356.2 FAM177B
SETD5 ENSG00000188086 NKX2-8 ENSG00000283535 ENSG00000237643 TRIM13 LAMC1-AS1 YPEL1 RPL6P21 RNU6-28P FAM153A RNU6-742P ENSG00000236382 MIR1260A AC118344.1 RPL35AP4 ENSG00000239519 ENSG00000214031 RNU6-1265P ENSG00000282097 SHPK AC093152.1 APOD ENSG00000253180 ENSG00000243679
ZNF202 CHCHD1 RNU6-412P ENSG00000225155 PSKH2 MIR1295A ENSG00000189295 AC022382.1 PRSS47P PACS1 AC007308.1 CMTM3 RPS20P30 WHSC1L2P ENSG00000259370 ENSG00000250684 BCL2L12P1 STEAP3-AS1 GNAQ LINC01979 ZSCAN12 LINC01486 ENSG00000250299 AC025038.1 BTD
ENSG00000226523 CLK3 RFX2-AS1 GPR42 ENSG00000254670 CELF6 SRSF7 AP000785.1 ANKRD34C-AS1 CCL4L2 FBXO33 SNORD66 ANAPC15P2 AL121992.2 SERPINE3 RPL37AP4 CLPTM1L LOC124903418 ENSG00000267179 LOC115308161 LOC107986951 ENSG00000270790 CMYA5 AC084706.1 AC005332.6
ATAT1 ENSG00000225076 NFIB CXCL1 VDAC2P4 ENSG00000228191 AC008406.1 ECSCR AL132657.1 RN7SKP174 ENSG00000260910 RPS21P7 LINC01305 DCLK1 MALSU1 SPAG6 SERTAD4 AC125603.4 TMEM243 ENSG00000226046 AC104964.2 AL136298.1 MIR4515 ZBTB25 ADAM32
MANSC1 SYT1 SLC17A7 ENSG00000267385 STK17B ZNF22 ENSG00000258375 RPS3AP9 RNU6-1250P ENSG00000251356 ENSG00000250546 ENSG00000231739 ATXN1L RNA5SP227 MRPL17 ENSG00000237637 TRAJ6 ENSG00000259265 DDX11L10 ARPIN SLC22A5 SLC16A9 CLRN2 C12orf71 LOC124906378
PSMD6-AS1 ENSG00000248503 ENSG00000227015 AC096677.2 ENSG00000271919 SFI1 ENSG00000251844 ENSG00000255535 AC026785.3 TCP11 ZBTB38 CHKB-CPT1B TPTE2P7 AC078846.1 CARF IGLV2-11 RNU6-1220P BCAS3-AS1 MTATP6P16 C22orf46P SNORD57 ACTR6P1 ENSG00000249486 CLRN3 ENSG00000233454
BPIFB9P AC002375.1 LINC01485 LPL MIR151B SGK2 AC130895.1 PAIP2 ENSG00000255050 RPL31P64 AC243773.1 RNU6-263P SOX5 KRT18P13 TMEM125 ADCY5 ENSG00000176222 ZMAT5 MYBPC3 TPD52L1 RN7SL239P IMP4 RPL21P5 MRPL32 CC2D2B
AP003467.1 LOC100421330 ENSG00000283491 AC016394.2 LARP7P1 ENSG00000264644 GJC1 B4GALNT1 ENSG00000270866 ENSG00000237758 WDR3 ENSG00000257195 LDLRAD4-AS1 KIFC2 AL731566.3 ENSG00000254013 MRPL50 KAZALD1-DT ENSG00000225720 RNF19B ENSG00000255364 SNHG21 CD79A NEMP1 PTTG1P2
AC136475.3 RNA5SP66 MS4A2 AC005562.1 CNOT2 TSHB ENSG00000259905 FTH1P25 RUMY1 CACNA1G-AS1 ENSG00000269495 AZU1 ENSG00000237606 AL359710.1 NXPH3 PRR15 AF001548.2 MIR4710 ZBTB44-DT CHRNB2 RUFY1 RNA5SP90 H4C9 ENSG00000251644 FAM3C
